# Response of EIF2AK4 (GCN2) to amino acid deficiency

Organism: Homo sapiens
Source: Harmonizome dataset Reactome Pathways 2024
Set type: pathway
Association: protein-pathway associations from curated pathways
Measurement: association by literature curation

Genes (102):
RPL13A, RPS17, RPL10, RPL13, RPS16, RPL26L1, RPS15, RPL10L, RPL29, RPS19, RPS6, RPL18A, RPS7, RPL3, RPL28, RPS29, RPL27, RPL22, EIF2S2, RPS8, RPS28, RPL27A, ATF4, RPS27A, RPL34,
RPSA, CEBPG, RPL6, RPL31, RPL39L, RPL17, RPL12, IMPACT, EIF2S1, RPL23A, RPS20, RPL3L, RPL7, EIF2S3, RPL15, RPS27L, RPL36, RPS4Y1, RPS15A, RPL19, RPS9, RPLP0, FAU, RPL35A, ATF3,
RPL36AL, RPL18, RPL37A, RPS13, RPL30, RPL11, RPL21, RPS3A, RPS21, ASNS, RPS12, RPL26, RPL39, RPS24, RPLP1, RPL35, RPL32, GCN1, TRIB3, RPS4Y2, RPS18, RPS5, RPL7A, RPS14, RPS11,
RPL8, RPL41, CEBPB, RPL36A, DDIT3, RPL38, RPS26, RPS25, RPL22L1, RPL23, RPLP2, RPS2, RPS23, RPL5, EIF2AK4, RPL10A, RPS4X, RPS10, UBA52, RPL37, RPS27, RPL24, ATF2, RPS3, RPL4,
RPL9, RPL14

Link: https://reactome.org/PathwayBrowser/#/R-HSA-9633012
